GO term: negative regulation of cytokine production involved in inflammatory response
Species: Bos taurus
Database: Gene Ontology annotations
Description: Any process that stops, prevents or reduces the frequency, rate or extent of cytokine production involved in inflammatory response.
Identifier: GO:1900016
Parent terms: is a negative regulation of cytokine production; is a regulation of cytokine production involved in inflammatory response
Regulates: negatively regulates cytokine production involved in inflammatory response
Aspect: biological process
Evidence codes: IBA biological aspect of ancestor; IEA electronic annotation; ISS sequence or structural similarity

Genes annotated directly (6):
- ADCY7 (adenylate cyclase 7): involved in, ISS
- CHRNA7 (cholinergic receptor, nicotinic, alpha 7): involved in, ISS
- APOD (apolipoprotein D): involved in, ISS
- MACIR (macrophage immunometabolism regulator): involved in, IBA
- ZC3H12A (zinc finger CCCH-type containing 12A): involved in, ISS; IEA
- PYCARD (PYD and CARD domain containing): involved in, IEA; ISS

Genes annotated directly: involved in, IEA (6):
- ABCD2 (ATP binding cassette subfamily D member 2)
- APPL2 (adaptor protein, phosphotyrosine interacting with PH domain and leucine zipper 2)
- HMOX1 (heme oxygenase 1)
- JAK2 (Janus kinase 2)
- RELA (RELA proto-oncogene, NF-kB subunit)
- ZFP36 (ZFP36 ring finger protein)
